Organism: Homo sapiens
Source: Enrichr library Virus-Host PPI P-HIPSTer 2020
Set type: human proteins that interact, or are predicted to interact, with a virus or viral protein
Resource: http://phipster.org/

Genes (51):
- ABL1 (ABL proto-oncogene 1, non-receptor tyrosine kinase)
- APP (amyloid beta precursor protein)
- ATM (ATM serine/threonine kinase)
- BAG3 (BAG cochaperone 3)
- BRCA1 (BRCA1 DNA repair associated)
- CBX5 (chromobox 5)
- CD8A (CD8 subunit alpha)
- CDK2 (cyclin dependent kinase 2)
- CSNK2A1 (casein kinase 2 alpha 1)
- CTNNB1 (catenin beta 1)
- CUL1 (cullin 1)
- CUL3 (cullin 3)
- DIAPH1 (diaphanous related formin 1)
- EGFR (epidermal growth factor receptor)
- EP300 (EP300 lysine acetyltransferase)
- ESR1 (estrogen receptor 1)
- EVL (Enah/Vasp-like)
- EZR (ezrin)
- F2 (coagulation factor II, thrombin)
- FASLG (Fas ligand)
- FN1 (fibronectin 1)
- GRB2 (growth factor receptor bound protein 2)
- HSP90AA1 (heat shock protein 90 alpha family class A member 1)
- HSP90AB1 (heat shock protein 90 alpha family class B member 1)
- LILRB1 (leukocyte immunoglobulin like receptor B1)
- MSN (moesin)
- NPM1 (nucleophosmin 1)
- PKM (pyruvate kinase M1/2)
- SERPINF2 (serpin family F member 2)
- SFN (stratifin)
- SQSTM1 (sequestosome 1)
- SRC (SRC proto-oncogene, non-receptor tyrosine kinase)
- SRPK2 (SRSF protein kinase 2)
- STAT1 (signal transducer and activator of transcription 1)
- STAT3 (signal transducer and activator of transcription 3)
- TAP2 (transporter 2, ATP binding cassette subfamily B member)
- TERF1 (telomeric repeat binding factor 1)
- TERF2 (telomeric repeat binding factor 2)
- TP53 (tumor protein p53)
- TRAF2 (TNF receptor associated factor 2)
- TRIB3 (tribbles pseudokinase 3)
- VARS1 (valyl-tRNA synthetase 1)
- VCAM1 (vascular cell adhesion molecule 1)
- VCP (valosin containing protein)
- WASF1 (WASP family member 1)
- YWHAB (tyrosine 3-monooxygenase/tryptophan 5-monooxygenase activation protein beta)
- YWHAE (tyrosine 3-monooxygenase/tryptophan 5-monooxygenase activation protein epsilon)
- YWHAG (tyrosine 3-monooxygenase/tryptophan 5-monooxygenase activation protein gamma)
- YWHAH (tyrosine 3-monooxygenase/tryptophan 5-monooxygenase activation protein eta)
- YWHAQ (tyrosine 3-monooxygenase/tryptophan 5-monooxygenase activation protein theta)
- YWHAZ (tyrosine 3-monooxygenase/tryptophan 5-monooxygenase activation protein zeta)

Gene list: Norovirus GII/Hu/TW/2012/GII.Pe_GII.4_Sydney2012/Taipei/108 full_polyprotein 1..1699
